Organism: Drosophila melanogaster
Source: FlyBase gene groups

Gata transcription factors (GATA) (5):
srp, GATAe, grn, pnr, GATAd

Nuclear receptor subfamily 0 (ligand-independent) transcription factors (NR0) (3):
knrl eg kni

Nuclear receptor (ligand-dependent) transcription factors (NR) (18):
svp Hr83 Hr3 ftz-f1 ERR Hr39 tll EcR Hr78 dsf Hr96 Eip78C Hr51 usp Hr38 Eip75B Hnf4 Hr4

Gene group: C4 zinc finger transcription factors (ZNC4)
Identifier: FBgg0000730
Parent terms: subgroup of Zinc finger transcription factors (ZN-TF)
Child terms with annotated genes: Gata transcription factors (GATA) (5); Nuclear receptor subfamily 0 (ligand-independent) transcription factors (NR0) (3); Nuclear receptor (ligand-dependent) transcription factors (NR) (18)
